Organism: Homo sapiens
Source: miEAA, miRWalk GO mature

microRNAs (144):
hsa-miR-150-5p hsa-miR-18a-3p hsa-miR-20a-5p hsa-miR-146b-5p hsa-miR-96-5p hsa-miR-98-5p hsa-miR-363-3p hsa-miR-93-5p hsa-miR-210-3p hsa-miR-92a-3p hsa-miR-15b-5p hsa-miR-302a-3p hsa-miR-146a-5p hsa-miR-132-3p hsa-miR-100-5p hsa-let-7e-5p hsa-miR-199b-5p hsa-miR-19a-3p hsa-miR-421 hsa-miR-652-3p hsa-miR-193b-3p hsa-miR-744-3p hsa-miR-454-5p hsa-miR-365a-3p hsa-miR-744-5p
hsa-miR-9-5p hsa-miR-10a-5p hsa-miR-99a-5p hsa-miR-31-5p hsa-miR-10b-5p hsa-miR-223-3p hsa-miR-338-3p hsa-let-7f-5p hsa-miR-1908-5p hsa-miR-7-5p hsa-miR-148a-3p hsa-miR-106a-5p hsa-miR-484 hsa-miR-373-3p hsa-miR-1-3p hsa-miR-197-3p hsa-miR-206 hsa-miR-505-3p hsa-miR-451a hsa-miR-181c-3p hsa-miR-106b-5p hsa-miR-222-3p hsa-miR-361-3p hsa-miR-342-5p hsa-miR-125a-5p
hsa-miR-324-3p hsa-miR-151a-3p hsa-miR-27a-3p hsa-miR-193a-5p hsa-miR-205-5p hsa-miR-1229-3p hsa-miR-21-5p hsa-miR-181c-5p hsa-miR-140-5p hsa-miR-186-5p hsa-miR-615-3p hsa-miR-145-5p hsa-miR-320a-3p hsa-miR-486-5p hsa-miR-23a-3p hsa-miR-29b-3p hsa-miR-215-5p hsa-miR-30c-5p hsa-miR-17-5p hsa-miR-16-5p hsa-miR-23b-3p hsa-miR-34a-5p hsa-miR-137-3p hsa-miR-199a-5p hsa-miR-195-5p
hsa-miR-30b-5p hsa-miR-221-3p hsa-miR-183-5p hsa-miR-142-3p hsa-miR-375-3p hsa-miR-181a-5p hsa-miR-30a-5p hsa-miR-3934-5p hsa-miR-139-5p hsa-miR-17-3p hsa-miR-191-5p hsa-miR-125b-5p hsa-miR-335-5p hsa-miR-299-5p hsa-miR-633 hsa-miR-192-5p hsa-miR-19b-3p hsa-miR-185-5p hsa-miR-155-5p hsa-miR-548a-3p hsa-miR-200c-3p hsa-miR-124-3p hsa-let-7b-5p hsa-miR-148b-3p hsa-miR-194-5p
hsa-let-7a-5p hsa-miR-26a-5p hsa-miR-214-3p hsa-miR-331-3p hsa-miR-423-3p hsa-miR-218-5p hsa-let-7g-5p hsa-miR-143-3p hsa-miR-877-3p hsa-miR-196a-5p hsa-miR-130b-3p hsa-miR-302c-3p hsa-miR-423-5p hsa-miR-92b-3p hsa-miR-22-3p hsa-miR-26b-5p hsa-miR-24-3p hsa-mir-186 hsa-let-7c-5p hsa-miR-30e-5p hsa-miR-296-3p hsa-miR-29a-3p hsa-miR-30d-5p hsa-miR-1260b hsa-miR-204-5p
hsa-miR-105-5p hsa-miR-1228-3p hsa-miR-346 hsa-let-7i-5p hsa-miR-203a-3p hsa-miR-101-3p hsa-miR-224-5p hsa-miR-128-3p hsa-let-7d-5p hsa-miR-130a-3p hsa-miR-769-5p hsa-miR-324-5p hsa-miR-149-3p hsa-miR-122-5p hsa-miR-302d-3p hsa-miR-25-3p hsa-miR-1256 hsa-miR-302b-3p hsa-miR-15a-5p

microRNA set: GO0006954 inflammatory response
